Organism: Homo sapiens
Source: Human Reference Atlas ASCT+B tables
Organ: allen brain
References: Bakken, Trygve E et al. 2021. “Comparative Cellular Analysis of Motor Cortex in Human, Marmoset and Mouse.” Nature 598 (7879): 111–19. https://doi.org/10.1038/s41586-021-03465-8.; https://doi.org/10.1038/s41586-021-03465-8

Gene markers (5):
- EPHA3 (EPH receptor A3)
- KIT (KIT proto-oncogene, receptor tyrosine kinase)
- NTNG1 (netrin G1)
- CALR (calreticulin)
- EYA4 (EYA transcriptional coactivator and phosphatase 4)

Cell type: Inh L1-6 LAMP5 NES, allen brain
Located in: Primary motor cortex
